# 15886297-Table1

Organism: Homo sapiens
Source: Harmonizome dataset GeneSigDB Published Gene Signatures
Set type: PubMedID
Association: gene-PubMedID associations by PubMedID of publication reporting gene signature
Measurement: association by data aggregation

Genes (35):
- ABCG1 (ATP binding cassette subfamily G member 1)
- ALDH1A1 (aldehyde dehydrogenase 1 family member A1)
- ALDH1A2 (aldehyde dehydrogenase 1 family member A2)
- BCL6 (BCL6 transcription repressor)
- BMERB1 (bMERB domain containing 1)
- CCN2 (cellular communication network factor 2)
- CDA (cytidine deaminase)
- CEBPA (CCAAT enhancer binding protein alpha)
- CLU (clusterin)
- DACH1 (dachshund family transcription factor 1)
- DPYSL4 (dihydropyrimidinase like 4)
- EPHA7 (EPH receptor A7)
- FAM131B (family with sequence similarity 131 member B)
- FBLN2 (fibulin 2)
- GAS1 (growth arrest specific 1)
- GRK5 (G protein-coupled receptor kinase 5)
- IFI6 (interferon alpha inducible protein 6)
- IGFBP7 (insulin like growth factor binding protein 7)
- ITGA7 (integrin subunit alpha 7)
- LEF1 (lymphoid enhancer binding factor 1)
- NGFR (nerve growth factor receptor)
- NID1 (nidogen 1)
- PRR16 (proline rich 16)
- RARRES1 (retinoic acid receptor responder 1)
- RGCC (regulator of cell cycle)
- RPL3L (ribosomal protein L3 like)
- SLC4A8 (solute carrier family 4 member 8)
- SORBS1 (sorbin and SH3 domain containing 1)
- SPOCK3 (SPARC (osteonectin), cwcv and kazal like domains proteoglycan 3)
- SUSD4 (sushi domain containing 4)
- TMEM158 (transmembrane protein 158)
- TMEM255A (transmembrane protein 255A)
- TMEM59L (transmembrane protein 59 like)
- TPPP (tubulin polymerization promoting protein)
- TRDMT1 (tRNA aspartic acid methyltransferase 1)

Study: PMID:15886297
Link: http://genesigdb.org/genesigdb/signaturedetail.jsp?signatureId=15886297-Table1
